Gene set: Extensively Drug-Resistant Tuberculosis
Species: Homo sapiens
Database: Enrichr library DisGeNET
Set type: genes associated with a disease
Resource: https://www.disgenet.org

Genes (10):
ABCA4 GNA12 TSC2 TSC1 INHA SIT1 URI1 GNLY FASTK RPS19
